Organism: Homo sapiens
Source: Probes & Drugs

Targets (5):
- SSTR1 (somatostatin receptor 1): biochemical pActivity 5.11
- SSTR2 (somatostatin receptor 2): biochemical pActivity 5.02
- SSTR3 (somatostatin receptor 3): biochemical pActivity 5.06
- SSTR4 (somatostatin receptor 4): biochemical pActivity 7.4; cellular pActivity 8.36
- SSTR5 (somatostatin receptor 5): biochemical pActivity 5.01

Compound: PD217827
